heat generation
Mus musculus, Gene Ontology annotations

Any homeostatic process in which an organism produces heat, thereby raising its internal temperature.

Identifier: GO:0031649
Parent terms: is a temperature homeostasis
Child terms with annotated genes: fever generation (3)
Aspect: biological process
Evidence codes: IDA direct assay; IEA electronic annotation; IGI genetic interaction; ISS sequence or structural similarity

Genes annotated directly (4):
- Adrb2 (adrenergic receptor, beta 2): acts upstream of or within, IGI with Adrb1 PMID:12161655; IGI with Adrb3 PMID:12161655 | involved in, IEA
- Adrb1 (adrenergic receptor, beta 1): acts upstream of or within, IGI with Adrb2 PMID:12161655; IGI with Adrb3 PMID:12161655 | involved in, IEA
- Mup1 (major urinary protein 1): involved in, IDA PMID:19336396
- Adrb3 (adrenergic receptor, beta 3): acts upstream of or within, IGI with Adrb1 PMID:12161655; IGI with Adrb2 PMID:12161655

Genes annotated directly: involved in, ISS (5):
Mup4 Mup2 Mup5 Mup11 Mup3

Further genes annotated to more specific terms (3):
- Ptger3 (prostaglandin E receptor 3 (subtype EP3))
- Trpv1 (transient receptor potential cation channel, subfamily V, member 1)
- Il1rn (interleukin 1 receptor antagonist)
